# positive regulation of fever generation

Organism: Canis lupus familiaris
Source: Gene Ontology annotations
Aspect: biological process
Evidence codes: IEA electronic annotation

Any process that activates or increases the frequency, rate, or extent of fever generation.

Genes annotated directly (1):
- TNF (tumor necrosis factor): involved in, IEA

Further genes annotated to more specific terms (1):
TNFRSF11A

Identifier: GO:0031622
Synonyms: positive regulation of pyrexia; up regulation of fever; up-regulation of fever; upregulation of fever
Parent terms: is a positive regulation of acute inflammatory response; is a regulation of fever generation; is a positive regulation of heat generation
Regulates: positively regulates fever generation
Child terms with annotated genes: positive regulation of fever generation by positive regulation of prostaglandin secretion (1)
